Organism: Homo sapiens
Source: Harmonizome dataset GO Biological Process Annotations 2023
Set type: biological process
Association: gene-biological process associations from curated gene annotations
Measurement: association by literature curation

Genes (11):
HIGD1B, STMP1, COX7A2P2, RAB5IF, COX7A1, HIGD1A, HIGD2A, COX7A2, HIGD1C, HIGD2B, COX7A2L

Set: mitochondrial respirasome assembly
Link: http://amigo.geneontology.org/amigo/term/GO_0097250
